Gene set: PMC8667787-fcell-09-713852.nxml--Up-regulated Key RBPs
Species: Homo sapiens
Database: Enrichr library Rummagene signatures
Study: PMC8667787
Set type: gene sets mined from supplementary tables of open-access papers
Resource: https://rummagene.com/

Labelled up (11):
NIP7, SNRPD1, OASL, IFIT3, PRDX1, IFIT1B, DDX60, RNASEL, ZC3HAV1, IFIT1, ISG20
